microRNA set: Top2b
Species: Mus musculus
Database: miEAA, TransmiR Transcription factors precursor

microRNAs (2):
- mmu-mir-101c
- mmu-mir-6236
